# abnormal lung morphology

Organism: Mus musculus (genes given as human orthologs)
Source: Harmonizome dataset MPO Gene-Phenotype Associations
Set type: phenotype
Association: gene-phenotype associations from phenotyping studies of knockout mice
Measurement: association by various assays depending on phenotype

any structural anomaly of the paired lobed visceral organs of respiration in the pulmonary cavity of the thorax where aeration of the blood normally occurs (Mammalian Phenotype Ontology, MP_0001175)

Genes (424):
CTSK, SLC2A10, TIE1, SGPL1, HOXA5, HPRT1, LPCAT1, SCNN1G, GATA4, ROR1, TFAP2B, IFT27, TGFB3, HLX, SFTPB, IFT140, PLAU, RUNX3, RXFP1, NODAL, MYCN, POLB, G3BP1, ADAM17, CELSR3,
FBN1, CCDC39, ADGRA2, NCF1, NOG, DOK7, RUNX2, SNORD50B, PSEN1, WDR35, ADORA2A, CYP1A2, PROP1, VANGL2, SP6, GLI3, ACAN, ADGRF5, DAND5, ENTPD1, TLR2, ODAD2, HSPB8, CHD2, SERPINE1,
CLCA1, TOM1L2, FSTL1, HCK, JMJD6, RDH10, THY1, GLCE, BCLAF1, LFNG, GYS1, PDLIM7, PHIP, KIFAP3, CSF2, ID1, PPARGC1A, CTSA, KLF2, SMAD9, STK36, THBD, SOCS1, PAX3, LTB,
PCSK5, PTK7, DUSP1, ROBO1, SCRIB, PSEN2, S1PR3, MMP14, IFT25, FZD3, GLI2, CYSLTR2, XRCC2, WNT5A, RET, RAF1, PIKFYVE, SPP1, ATP7A, IGF2R, GDF1, HS6ST1, SLC27A4, PRRX1, NKX2-1,
MEX3C, HES1, TLR4, HIF3A, CRB3, ZNF148, CREB1, CEBPG, SLC35C1, NOS2, PTGES3, PKD1, SNORD50A, ZIC3, IL13, COL3A1, EDN2, TOMM5, LRRK2, DBNL, MYOG, ACE2, CMKLR1, GRIN1, GPR4,
IFT74, ATF2, EPHA3, LEFTY1, HEY2, NUBP1, LMNB1, AKAP12, PDGFRA, ABCA1, HMGN5, FGFR3, DAW1, TWSG1, FGF23, PYGO2, COL27A1, BMPER, AP3B1, TRPS1, PLOD3, RPGRIP1L, BID, CIROZ, ROR2,
DNAAF3, ESR1, SOCS2, MAPK8IP3, HAT1, TCF21, EYA1, SYK, GIT1, MNS1, SMPD1, LOX, EFEMP2, SFTPD, LAMA5, CITED2, ERRFI1, CCDC40, PKD2, NPC1, AFF4, PRDX6, ITGB6, GPC3, SYNE1,
FREM1, PRDM16, DMRT2, LHX4, BMPR2, LRP2, TNF, CBY1, SP3, TNNI3, HSPA5, PURA, SFTPA1, PKD1L1, RGN, DCHS1, DPH1, REL, DNAH11, LAMC1, MAN1A2, NDST1, CFTR, ADIPOQ, HBEGF,
DNM1L, SLIT3, MKS1, BMAL1, IGF1, PDPN, MGP, CLEC7A, DLG1, ELN, VEGFA, BLOC1S6, FAT4, KLF3, BAG6, CSF2RB, FENDRR, NKX2-8, THBS1, TNS3, KDM6B, HOPX, GATA1, EGR1, ESR2,
MARK2, SPEG, FXR1, PKDCC, ATMIN, WNT2, ANK3, HHIP, GRHL2, KL, PHF14, TBC1D32, CUX1, WNT7B, FLNA, PTPN22, SHARPIN, CREBBP, NPC2, GRB10, OSR1, DEDD, RC3H1, TGFB1, PBX1,
FOXM1, CSRP3, STK40, PTK2, NFE2L2, PDGFA, RASSF9, RARB, LOXL1, HSD11B1, VIP, RGS16, IL4R, CDKN2C, FGF9, SLC23A2, GREM1, ADA, NOX4, GBE1, DPPA4, MED1, CELSR1, FRAS1, DNAI1,
MEIS1, PITX2, PAM, NR3C1, PLAT, SULF2, COL2A1, KCNQ1OT1, FBLN1, RSPO2, RAB38, GAK, FAM20A, KIF7, SAFB, TRIP11, LMO7, ATR, SEC24B, EPAS1, DHCR7, MMP2, NPAS3, PTHLH, MEGF8,
DNAAF4, NEDD4L, MORF4L1, EGFR, NEUROD1, DRC1, LPL, PTPN6, PLA2G15, MIR155, SOX11, TOP3B, RELB, POR, ANO1, SHH, TP53, IFT88, NOL3, CDO1, GPI, EP300, NEK6, PLG, SSR3,
ABCG1, PCSK6, CLEC1B, ITGA3, PSKH1, LDHA, ADAMTS2, FREM2, ABCA3, ADRA2B, PTH1R, CLIC5, MTAP, GUCY1A1, LIPA, B4GALT1, APOE, MAPK6, DNAH5, CAV2, ITGA8, WT1, ACVR2B, CBS, FEN1,
TK1, CIC, SAV1, NEK8, SPTA1, LRP4, CPLANE1, PNPLA2, FUZ, LTBP4, HYAL1, FAM20B, BMP5, ZFPM2, TIMP3, FGFR2, FUT8, HPS1, SMPD3, STK11, CPB2, CAVIN1, TRAF4, TAB1, FBLN5,
INVS, ACKR3, SNX5, CEBPA, NOS3, LYST, KMT5B, ASCL1, CISH, PBRM1, CYLD, SFTPC, ABCA12, MGRN1, TMEM38B, FGF10, INPP5D, CAV1, LYZ, FGF18, TMTC3, SELENON, CARM1, CRH, FOXP2,
DYNC2H1, PTGER4, CFC1, PECAM1, MEG3, ATXN1L, FOXF1, CXCR3, DKC1, ATP2A1, PTGS2, WWTR1, TGFB2, PLVAP, HIKESHI, KRAS, CAVIN2, NABP2, CRHR1, RC3H2, COX4I2, NFIB, FOXJ1, CCN2

Link: http://www.informatics.jax.org/searches/Phat.cgi?id=MP:0001175
